# Complement component deficiency

Organism: Homo sapiens
Source: Enrichr library Rare Diseases AutoRIF Gene Lists
Set type: genes associated with a disease
Resource: https://amp.pharm.mssm.edu/geneshot/

Genes (121):
ABO, ACR, ADAMTS13, APC, APCS, APOE, APP, ARMS2, BCR, BOLL, C1QA, C1QB, C1QBP, C1QC, C1R, C1S, C2, C3, C4A, C4B, C4B_2, C5, C5AR1, C6, C7,
C8A, C8B, C9, CA1, CA2, CA3, CASP1, CASP3, CCL2, CCL4, CCL5, CD14, CD19, CD34, CD4, CD40, CD44, CD46, CD5, CD55, CD59, CD68, CFB, CFH, CFHR1,
CFHR3, CGA, CIC, CLU, CR1, CR2, CRP, CSF3R, CXCL1, CXCL2, CYP21A2, CYP2E1, DYSF, ERG, F2, FAS, FCN3, FH, FOXP3, GFAP, GPI, HEBP1, HLA-A, HLA-B, HLA-C,
HLA-DRB1, HP, ICAM1, IL10, INA, KIT, KY, LAT, LDLR, LPA, MASP1, MASP2, MBL2, MERTK, MIP, MOG, MPO, MTOR, NFE2L2, NLRP3, PIGA, PIP, POMC, PTGS2, PTX3,
RAG2, REN, RIDA, RO60, RPE, SAG, SERPING1, SRC, STAT3, SYK, TF, TG, TGFB1, TLR2, TLR4, TNF, TRPM2, TST, TTPA, VDR, VWF
